Organism: Schizosaccharomyces pombe
Source: PomBase single-locus phenotype annotations

Genes whose perturbation gives this phenotype (5):
- cbp3 (ubiquinol cytochrome-c reductase assembly protein Cbp3): cbp3delta (deletion, Other) PMID:22349564
- cbp6: cbp6delta (deletion, Other) PMID:22349564
- cbp7 (protein Cbp7): cbp7delta (deletion, Other) PMID:34634819
- cbp8 (protein Cbp8): cbp8delta (deletion, Other) PMID:34634819
- cob1 (cytochrome b, Cob1 (predicted)): cob1delta (deletion, Other) PMID:22349564

Phenotype: decreased mitochondrial respiratory chain complex III assembly
A cellular process phenotype observed in the vegetative growth phase of the life cycle in which the occurrence of mitochondrial respiratory chain complex III assembly is decreased.
Identifier: FYPO:0007623
Synonyms: decreased mitochondrial respiratory chain complex III assembly during vegetative growth; decreased respiratory chain complex III assembly
Parent terms: is a abnormal protein-containing complex assembly
